Organism: Homo sapiens
Source: DrugCentral

Targets (5):
- ACHE (acetylcholinesterase (Yt blood group)): pKi 4.61; enzyme
- BCHE (butyrylcholinesterase): pKi 7.7; enzyme
- CHRM1 (cholinergic receptor muscarinic 1): antagonist; mechanism of action; gpcr
- GRIN3A (glutamate ionotropic receptor NMDA type subunit 3A): ion channel
- SLC22A1 (solute carrier family 22 member 1): pIC50 4.69; transporter

Compound: profenamine
